Organism: Homo sapiens
Source: Harmonizome dataset TISSUES Curated Tissue Protein Expression Evidence Scores
Set type: tissue
Association: protein-tissue associations by integrating evidence from manual literature curation
Measurement: association by literature curation

Genes (23):
CCL28, OMD, ACP5, MSX2, ITGA7, ATP6V0D1, RUNX2, ITGA11, DLX5, XRCC6, TM4SF19, XRCC5, TCIRG1, NAA15, ATP2B1, LRP5, ATP6V1E1, CUEDC2, IL36B, DBN1, CTSK, ATP6V1C1, ITGB3

Gene set: osteogenic cell
One of the cell's in the inner layer of the periosteum that forms osseous tissue. (BRENDA Tissue and Enzyme Source Ontology, BTO_0002050)
